Organism: Homo sapiens
Source: Comparative Toxicogenomics Database

Marker or mechanism genes (6):
- CRP (C-reactive protein): PMID 3285537
- MBL2 (mannose binding lectin 2): PMID 7707811
- PEPD (peptidase D): PMID 16470701
- POMC (proopiomelanocortin): PMID 6088243, 6254450
- SAMD9 (sterile alpha motif domain containing 9): PMID 27182967
- TNF (tumor necrosis factor): PMID 16513158

Disease: Infections
Identifier: MESH:D007239
